# germ cell mitosis metaphase to anaphase transition block

Organism: Caenorhabditis elegans
Source: WormBase phenotype annotations

Germ line cells exhibit variations in the process whereby a cell progresses from metaphase to anaphase during mitosis, compared to control.

Genes whose perturbation gives this phenotype (3):
- nft-1 (Nitrilase homolog): (allele) WB:WBVar00252518
- top-3A (DNA topoisomerase 3): (allele) WB:WBVar00252518
- emb-30 (Abnormal embryogenesis protein 30): (allele) WB:WBVar00253062

Identifier: WBPhenotype:0001217
Parent terms: is a germ cell mitosis variant; is a mitotic metaphase to anaphase transition defect
